Organism: Homo sapiens
Source: miEAA, miRTarBase mature

microRNAs (11):
hsa-miR-223-5p, hsa-miR-136-5p, hsa-miR-511-3p, hsa-miR-297, hsa-miR-6507-5p, hsa-miR-885-5p, hsa-miR-4474-5p, hsa-miR-4528, hsa-miR-574-5p, hsa-miR-6867-5p, hsa-miR-567

microRNA set: SMIM21
